Organism: Homo sapiens
Source: Harmonizome dataset GO Biological Process Annotations 2023
Set type: biological process
Association: gene-biological process associations from curated gene annotations
Measurement: association by literature curation

Genes (229):
EMP1, PLSCR1, FOXO1, GDF6, TRAIP, PRUNE2, CASP6, CD14, HSPD1, FEM1B, PPIA, BAK1, ATCAY, GZMB, PAK6, SCN2A, GZMM, IRF1, HIP1, GZMA, RRAGC, IFNG, ADRA1D, NLRP3, EP300,
PLSCR3, ALOX15B, MX1, BAG6, ITGB2, CEL, PPP1R15A, EMP2, CXCR4, PRF1, ZNF443, APP, PMAIP1, PYCARD, ATP2A1, SEMA6A, RTN4, YARS1, RNF152, NAE1, PAEP, OGT, IFT57, C19orf12, CASP5,
CIB1, DDX41, BNIP3, FASLG, CASP9, ATN1, ERCC2, FAS, BRAT1, BAD, NCKAP1, JAK2, AHR, AIFM1, CFLAR, DHCR24, PRKCD, KREMEN1, MAP3K7, PAX3, IFNA2, BID, EGLN3, IL2RA, NGFR,
NLRP1, RIPK2, BNIPL, NOTCH2, NSG1, TNFRSF21, PAWR, CAPN3, FASTKD2, ERBB3, IFIT2, APAF1, PDCD1, BCL2L14, MAL, DAPK3, CASP12, CIDEC, LTA, IL1B, THOC1, DIABLO, MRPS30, TNFAIP1, RAF1,
TNFRSF10A, CYFIP2, BNIP1, PARP1, JADE1, CASP7, ZBTB16, ADAM15, BCL2L1, IL1A, TBX1, CASP2, IFI27L2, BMF, DAPK2, BBC3, BIK, AKAP1, MAP3K10, PDCD2L, NUDT2, ADORA2A, TAOK2, TRADD, SEPTIN4,
MTOR, TSC2, ESPL1, AKT1, BCL2, DMPK, TRPC5, RHOB, TCHP, LIG4, CDK11A, CSRNP1, NOX5, GZMH, BCL2L10, GML, CASP10, ELMO1, STK11, MYC, CHEK1, CIT, BCLAF1, DDIT4, TRAF7,
DPF1, MAGEH1, DPF2, CD2, IKBKG, SIAH1, BAX, TNFSF14, ZNF385A, IL17A, DAP, PPP2R1A, CDK5, RFK, PHLDA2, MYD88, PAK4, RIPK1, IFI27, RELT, IFI27L1, CASP3, IRF3, MELK, EMP3,
TLR2, TGFBR2, PPP2CA, BNIP2, MCM2, BCL2L13, TNFRSF10B, GADD45A, CDK11B, TNFRSF25, MDM2, TP63, NDUFS1, NFKBIA, PLK3, ERCC3, CASP8, PPARD, PLAGL1, CIDEB, TNFSF12, CGB3, MAGI3, BCL2L11, LALBA,
HK2, GAPDH, FAM162A, EFNA5, STK4, DUX4L1, VDAC1, PRKCE, PIK3CA, DAPK1, STK3, IER3, SFRP5, AHCYL1, PTK2B, PIDD1, TNFRSF19, PMP22, FXR1, ARHGEF6, BOK, TP53AIP1, DYNLL1, IAPP, FADD,
AIFM2, CASP4, GLRX2, IFI6

Gene set: apoptotic process
A programmed cell death process which begins when a cell receives an internal (e.g. DNA damage) or external signal (e.g. an extracellular death ligand), and proceeds through a series of biochemical events (signaling pathway phase) which trigger an execution phase. The execution phase is the last step of an apoptotic process, and is typically characterized by rounding-up of the cell, retraction of pseudopodes, reduction of cellular volume (pyknosis), chromatin condensation, nuclear fragmentation (karyorrhexis), plasma membrane blebbing and fragmentation of the cell into apoptotic bodies. When the execution phase is completed, the cell has died. (Gene Ontology, GO_0006915)
Link: http://amigo.geneontology.org/amigo/term/GO_0006915
